# Abnormal Nose Morphology MP:0002233

Organism: Mus musculus
Source: Enrichr library MGI Mammalian Phenotype Level 4 2024
Set type: genes associated with a phenotype
Resource: http://www.informatics.jax.org/

Genes (26):
- Lrp6 (low density lipoprotein receptor-related protein 6)
- Ripk4 (receptor-interacting serine-threonine kinase 4)
- Ctnnbip1 (catenin beta interacting protein 1)
- Six1 (sine oculis-related homeobox 1)
- Pax6 (paired box 6)
- Prickle1 (prickle planar cell polarity protein 1)
- Gsc (goosecoid homeobox)
- Hat1 (histone aminotransferase 1)
- Gli3 (GLI-Kruppel family member GLI3)
- Trim71 (tripartite motif-containing 71)
- Atr (ataxia telangiectasia and Rad3 related)
- Wdr11 (WD repeat domain 11)
- Trps1 (transcriptional repressor GATA binding 1)
- Crk (Crk proto-oncogene, adaptor protein)
- Cdo1 (cysteine dioxygenase 1, cytosolic)
- Npr2 (natriuretic peptide receptor 2)
- Sp8 (trans-acting transcription factor 8)
- Eda (ectodysplasin-A)
- Kdf1 (keratinocyte differentiation factor 1)
- Hesx1 (homeobox gene expressed in ES cells)
- Runx2 (runt related transcription factor 2)
- Ltbp3 (latent transforming growth factor beta binding protein 3)
- Cdon (cell adhesion associated, oncogene regulated)
- Ift27 (intraflagellar transport 27)
- Lmo4 (LIM domain only 4)
- Bmp5 (bone morphogenetic protein 5)
